Regenerating cells, Tails
Xenopus laevis, singleCellBase

Subtypes: Regeneration-organizing cell
Papers: Identification of a regeneration-organizing cell in the Xenopus tail
Tissue: Tails

Markers, PMID 31097661 (4):
- msx2.L (msh homeobox 2 L homeolog)
- fgf7.L (fibroblast growth factor 7 L homeolog)
- c3.L (complement C3 L homeolog)
- wnt3a.S (Wnt family member 3A S homeolog)
